Organism: Homo sapiens
Source: Harmonizome dataset GO Biological Process Annotations 2015
Set type: biological process

Genes (16):
TNFRSF11A, ESR1, PRLR, CCND1, CHUK, HOXA5, EGF, TPH1, AREG, DDR1, ID2, PHB2, ERBB4, TNFSF11, VEGFA, TGFA

Gene list: mammary gland alveolus development
The progression of the mammary gland alveolus over time, from its formation to its mature state. The mammary gland alveolus is a sac-like structure that is found in the mature gland. (Gene Ontology, GO_0060749)
Link: http://amigo.geneontology.org/amigo/term/GO:0060749
